SB-242718
Homo sapiens, DSigDB

Evidence: kinase inhibitor profiling, GSK panel

Targets (1):
- MAPK14 (mitogen-activated protein kinase 14): 14.65% of control activity at 1uM
